Organism: Schizosaccharomyces pombe
Source: PomBase single-locus phenotype annotations

Genes whose perturbation gives this phenotype (16):
- bfr1 (plasma membrane brefeldin A efflux transporter Bfr1): bfr1+ (wild_type, Overexpression, cell growth assay) PMID:9532803
- crm1 (karyopherin/importin beta family nuclear export signal receptor Crm1): crm1-809 (amino_acid_mutation, Not assayed or wild type, cell growth assay) PMID:2647765; crm1-809 (amino_acid_mutation, Not assayed or wild type, cell growth assay) PMID:11318103; crm1-809 (amino_acid_mutation, Not assayed or wild type, cell growth assay) PMID:12376568; 12 more
- int6 (translation initiation factor): int6+ (wild_type, Overexpression, cell growth assay) PMID:11071922
- mts4 (proteasome regulatory particle base subunit RPN1): mts4-1 (unknown, Not assayed or wild type, cell growth assay) PMID:23209828
- pap1 (DNA-binding transcription factor, oxidative stress-responsive Pap1/Caf3): pap1+ (wild_type, Overexpression, cell growth assay) PMID:9532803; pap1+ (wild_type, Overexpression, cell growth assay) PMID:11071922; pap1+ (wild_type, Overexpression, cell growth assay) PMID:1899230
- pck2 (protein kinase C Pck2): pck2+ (wild_type, Overexpression, cell growth assay) PMID:8491190
- pmd1 (leptomycin transmembrane transporter Pmd1): pmd1+ (wild_type, Overexpression, cell growth assay) PMID:8119981
- pre3 (proteasome core particle subunit beta 1 Pre3): mts8-1 (disruption, Not assayed or wild type, cell growth assay) PMID:23209828
- pre4 (proteasome core particle subunit beta 7): mts9-1 (unknown, Not assayed or wild type, cell growth assay) PMID:23209828
- pre6 (proteasome core particle subunit alpha 4): mts7-1 (unknown, Not assayed or wild type, cell growth assay) PMID:23209828
- pup1 (proteasome core particle subunit beta 2): mts6-1 (unknown, Not assayed or wild type, cell growth assay) PMID:23209828
- rpn11 (proteasome regulatory particle lid subunit RPN11): rpn11+ (wild_type, Overexpression, cell growth assay) PMID:9532803; rpn11+ (wild_type, Overexpression, cell growth assay) PMID:7642144; rpn11+ (wild_type, Overexpression, cell growth assay) PMID:7769002; 1 more
- rpn12 (proteasome regulatory particle lid subunit RPN12): mts3-1 (unknown, Not assayed or wild type, cell growth assay) PMID:23209828
- rpn9 (19S proteasome regulatory subunit Rpn9): mts1-1 (unknown, Not assayed or wild type, cell growth assay) PMID:23209828
- rpt2 (proteasome regulatory particle base subunit RPT2): mts2-1 (unknown, Not assayed or wild type, cell growth assay) PMID:23209828
- spk1 (MAP kinase Spk1): spk1+ (wild_type, Overexpression, cell growth assay) PMID:1899230

Phenotype: resistance to staurosporine
An increased chemical resistance phenotype observed in the vegetative growth phase of the life cycle in which cells grow in the presence of a higher concentration of staurosporine than normal.
Identifier: FYPO:0000767
Synonyms: resistance to staurosporine during vegetative growth; resistant to staurosporine
Parent terms: is a increased resistance to chemical during vegetative growth
